Gene group: Matrilins (MATN)
Species: Homo sapiens
Database: HGNC gene groups
Description: Marilins mediate interactions between macromolecular components of the extracellular matrix, e.g., collagens and proteoglycans. They are composed of von Willebrand factor type A and epidermal growth factor-like domains and the subunits oligomerize via coiled-coil domains. References: PMID:29310791, PMID:21163365.
Identifier: HGNC group 1602

Members (4):
- MATN1 (matrilin 1)
- MATN2 (matrilin 2)
- MATN3 (matrilin 3)
- MATN4 (matrilin 4)
